Bifid scrotum
Homo sapiens, Human Phenotype Ontology gene annotations

Midline indentation or cleft of the scrotum.

Identifier: HP:0000048
Synonyms: Cleft of scrotum; Scrotal cleft
Parent terms: is a Abnormal scrotum morphology

Genes with this phenotype in their diseases (37):
- AR (androgen receptor): partial androgen insensitivity syndrome (OMIM:312300); Partial androgen insensitivity syndrome (ORPHA:90797, occasional); Non-syndromic posterior hypospadias (ORPHA:95706, occasional)
- BUB1B (BUB1 mitotic checkpoint serine/threonine kinase B): mosaic variegated aneuploidy syndrome 1 (OMIM:257300)
- CDH11 (cadherin 11): Elsahy-Waters syndrome (OMIM:211380, 1/1)
- CDKN1C (cyclin dependent kinase inhibitor 1C): Silver-Russell syndrome due to a point mutation (ORPHA:397590, occasional)
- CHD7 (chromodomain helicase DNA binding protein 7): CHARGE syndrome (ORPHA:138, frequent)
- COLEC10 (collectin subfamily member 10): 3MC syndrome 3 (OMIM:248340)
- CYB5A (cytochrome b5 type A): methemoglobinemia type 4 (OMIM:250790, 1/1)
- CYP17A1 (cytochrome P450 family 17 subfamily A member 1): Congenital adrenal hyperplasia due to 17-alpha-hydroxylase deficiency (ORPHA:90793, occasional)
- DACT1 (dishevelled binding antagonist of beta catenin 1): Townes-Brocks syndrome (ORPHA:857, occasional)
- DHCR7 (7-dehydrocholesterol reductase): Smith-Lemli-Opitz syndrome (OMIM:270400)
- FAT4 (FAT atypical cadherin 4): van Maldergem syndrome 2 (OMIM:615546, 1/1)
- FGFR2 (fibroblast growth factor receptor 2): Cutis gyrata-acanthosis nigricans-craniosynostosis syndrome (ORPHA:1555, frequent); Beare-Stevenson cutis gyrata syndrome (OMIM:123790)
- FZD2 (frizzled class receptor 2): Autosomal dominant omodysplasia (ORPHA:93328, frequent)
- HMGA2 (high mobility group AT-hook 2): Silver-Russell syndrome due to a point mutation (ORPHA:397590, occasional)
- HOXA13 (homeobox A13): hand-foot-genital syndrome (OMIM:140000)
- HOXD13 (homeobox D13): VACTERL/VATER association (ORPHA:887, occasional)
- HSD17B3 (hydroxysteroid 17-beta dehydrogenase 3): 46,XY difference of sex development due to 17-beta-hydroxysteroid dehydrogenase 3 deficiency (ORPHA:752, occasional)
- HSD3B2 (hydroxy-delta-5-steroid dehydrogenase, 3 beta- and steroid delta-isomerase 2): congenital adrenal hyperplasia due to 3-beta-hydroxysteroid dehydrogenase deficiency (OMIM:201810, 1/4)
- IGF2 (insulin like growth factor 2): Silver-Russell syndrome due to a point mutation (ORPHA:397590, occasional)
- IRF6 (interferon regulatory factor 6): autosomal dominant popliteal pterygium syndrome (OMIM:119500); Autosomal dominant popliteal pterygium syndrome (ORPHA:1300, frequent)
- KIFBP (kinesin family binding protein): Goldberg-Shprintzen megacolon syndrome (ORPHA:66629, occasional)
- MAMLD1 (mastermind like domain containing 1): X-linked myotubular myopathy-abnormal genitalia syndrome (ORPHA:456328, frequent); Non-syndromic posterior hypospadias (ORPHA:95706, occasional)
- MID1 (midline 1): Opitz GBBB syndrome (ORPHA:2745, occasional)
- MTM1 (myotubularin 1): X-linked myotubular myopathy-abnormal genitalia syndrome (ORPHA:456328, frequent)
- MYRF (myelin regulatory factor): cardiac-urogenital syndrome (OMIM:618280)
- NR5A1 (nuclear receptor subfamily 5 group A member 1): 46,XX ovotesticular difference of sex development (ORPHA:2138, very frequent)
- PLAG1 (PLAG1 zinc finger): Silver-Russell syndrome due to a point mutation (ORPHA:397590, occasional)
- POR (cytochrome p450 oxidoreductase): Antley-Bixler syndrome with genital anomalies and disordered steroidogenesis (OMIM:201750)
- SALL1 (spalt like transcription factor 1): Townes-Brocks syndrome 1 (OMIM:107480); Townes-Brocks syndrome (ORPHA:857, occasional)
- SEMA3E (semaphorin 3E): CHARGE syndrome (ORPHA:138, frequent)
- SOX9 (SRY-box transcription factor 9): 46,XX ovotesticular difference of sex development (ORPHA:2138, very frequent); 46,XY sex reversal 10 (OMIM:616425, 1/5); 46,XX sex reversal 2 (OMIM:278850)
- SPTBN1 (spectrin beta, non-erythrocytic 1): developmental delay, impaired speech, and behavioral abnormalities (OMIM:619475, 1/29)
- SRD5A2 (steroid 5 alpha-reductase 2): 46,XY disorder of sex development due to 5-alpha-reductase 2 deficiency (OMIM:264600); 46,XY difference of sex development due to 5-alpha-reductase 2 deficiency (ORPHA:753, very frequent)
- SRY (sex determining region Y): 46,XX ovotesticular difference of sex development (ORPHA:2138, very frequent); 45,X/46,XY mixed gonadal dysgenesis (ORPHA:1772, occasional)
- TSHZ3 (teashirt zinc finger homeobox 3): 19q13.11 microdeletion syndrome (ORPHA:217346, occasional)
- UPB1 (beta-ureidopropionase 1): beta-ureidopropionase deficiency (OMIM:613161)
- ZEB2 (zinc finger E-box binding homeobox 2): Mowat-Wilson syndrome (OMIM:235730, 3/63); Mowat-Wilson syndrome due to monosomy 2q22 (ORPHA:261537, very rare); Mowat-Wilson syndrome due to a ZEB2 point mutation (ORPHA:261552, very rare)
